ZFP91 (Homo sapiens): relations recorded in curated interaction databases

ZFP91 interacts with ANOS1 (BioGRID) [PMID 33961781]; APC (BioGRID) [PMID 29045831]; AURKAIP1 (IntAct/BioGRID) [PMID 28514442, 33961781]; BHLHA15 (IntAct/BioGRID) [PMID 28514442, 33961781]; BRD2 (BioGRID) [PMID 31753913]; BRD3 (BioGRID) [PMID 31753913]; BRD4 (BioGRID) [PMID 32416067]; BRPF3 (BioGRID) [PMID 31753913]; CASQ2 (IntAct/BioGRID) [PMID 26186194, 28514442, 33961781]; CBX3 (BioGRID) [PMID 35831314]; CDKN2A (HPRD) [PMID 16582619]; CENPA (BioGRID) [PMID 15009096]; CEP70 (BioGRID) [PMID 32296183]; CHCHD10 (IntAct/BioGRID) [PMID 28514442, 33961781]; CHCHD2 (BioGRID) [PMID 33961781]; CLEC3A (IntAct/BioGRID) [PMID 28514442, 33961781]; CRBN (BioGRID) [PMID 28530236, 30190590, 30385546]; CTR9 (IntAct/BioGRID) [PMID 26496610]; CUL4A (BioGRID) [PMID 35831314]; DDB1 (BioGRID) [PMID 35831314]; DDX21 (BioGRID) [PMID 33961781]; DDX50 (BioGRID) [PMID 33961781]; DDX54 (BioGRID) [PMID 33961781]; DHX38 (BioGRID) [PMID 35831314]; DLG3 (IntAct/BioGRID) [PMID 26496610].
ZFP91 interacts with E2F2 (BioGRID) [PMID 36375317]; E2F4 (BioGRID) [PMID 35253629]; ECD (BioGRID) [PMID 29706618]; ELAVL1 (BioGRID) [PMID 19322201]; ELF2 (IntAct/BioGRID) [PMID 35140242]; EP300 (BioGRID) [PMID 33742100]; ESR1 (IntAct/BioGRID) [PMID 31527615]; ESR2 (IntAct) [PMID 21182203]; FAM9A (BioGRID) [PMID 32296183]; FBL (IntAct/BioGRID) [PMID 26186194, 28514442]; FOS (IntAct) [PMID 20195357]; FOXA1 (BioGRID) [PMID 27926873, 31046116]; FTSJ1 (IntAct/BioGRID) [PMID 26496610]; GBA1 (IntAct/BioGRID) [PMID 26496610]; GNLY (BioGRID) [PMID 33961781]; GSK3B (BioGRID) [PMID 34729304]; H1-7 (BioGRID) [PMID 33961781]; H2AB2 (BioGRID) [PMID 33961781]; H2AB3 (BioGRID) [PMID 33961781]; H2AC4 (BioGRID) [PMID 27248496, 33961781]; H2AC8 (BioGRID) [PMID 27248496, 33961781]; H2BC10 (IntAct/BioGRID) [PMID 25281560]; H2BC4 (IntAct/BioGRID) [PMID 25281560]; H2BC6 (IntAct/BioGRID) [PMID 25281560]; H2BC7 (IntAct/BioGRID) [PMID 25281560].
ZFP91 interacts with H2BC8 (IntAct/BioGRID) [PMID 25281560]; H3-3A (BioGRID) [PMID 36089195]; H3-3B (BioGRID) [PMID 36089195]; H3C1 (IntAct/BioGRID) [PMID 29568061, 36089195]; H3C10 (IntAct/BioGRID) [PMID 29568061, 36089195]; H3C11 (IntAct/BioGRID) [PMID 29568061, 36089195]; H3C12 (IntAct/BioGRID) [PMID 29568061, 36089195]; H3C2 (IntAct/BioGRID) [PMID 29568061, 36089195]; H3C3 (IntAct/BioGRID) [PMID 29568061, 36089195]; H3C4 (IntAct/BioGRID) [PMID 29568061, 36089195]; H3C6 (IntAct/BioGRID) [PMID 29568061, 36089195]; H3C7 (IntAct/BioGRID) [PMID 29568061, 36089195]; H3C8 (IntAct/BioGRID) [PMID 29568061, 36089195]; HNRNPA1 (BioGRID) [PMID 32754263]; HNRNPAB (BioGRID) [PMID 33717650]; HNRNPF (BioGRID) [PMID 29706618]; HSPA5 (BioGRID) [PMID 35831314]; HSPA8 (BioGRID) [PMID 35831314]; HULC (BioGRID) [PMID 32572027]; IFNLR1 (BioGRID) [PMID 36379255]; KIF23 (BioGRID) [PMID 35831314]; KLF16 (IntAct/BioGRID) [PMID 35140242]; LIN28A (IntAct/BioGRID) [PMID 33961781, 34816099]; LUC7L (IntAct/BioGRID) [PMID 26186194, 28514442, 33961781]; MAGED2 (BioGRID) [PMID 33961781].
ZFP91 interacts with MAP3K14 (BioGRID) [PMID 20682767]; MAST1 (IntAct/BioGRID) [PMID 32707033]; MEN1 (BioGRID) [PMID 35850772]; MKI67 (IntAct/BioGRID) [PMID 26949251]; NEIL1 (BioGRID) [PMID 33961781]; NEUROG3 (BioGRID) [PMID 33961781]; NOM1 (BioGRID) [PMID 33961781]; NOTCH2 (BioGRID) [PMID 33961781]; NUP43 (BioGRID) [PMID 37689310]; NUP93 (BioGRID) [PMID 35831314]; PAEP (IntAct/BioGRID) [PMID 26496610]; PICK1 (BioGRID) [PMID 32296183]; PLEKHA4 (BioGRID) [PMID 31091453]; POLR1G (BioGRID) [PMID 34079125]; POU6F2 (BioGRID) [PMID 32296183]; PRDM5 (IntAct/BioGRID) [PMID 28514442, 33961781]; PRKAR1A (IntAct/BioGRID) [PMID 31980649]; PRM2 (BioGRID) [PMID 33961781]; PYCARD (BioGRID) [PMID 30182366, 34825365]; RABGAP1L (BioGRID) [PMID 35320721]; RAF1 (BioGRID) [PMID 36244648]; RECQL4 (BioGRID) [PMID 29229926]; RELA (BioGRID) [PMID 27144516]; RING1 (BioGRID) [PMID 35831314]; RIPK1 (BioGRID) [PMID 35165513].
ZFP91 interacts with RNF2 (BioGRID) [PMID 24457600]; RNPS1 (IntAct/BioGRID) [PMID 17353931, 33961781]; RPL13 (BioGRID) [PMID 33961781]; RPL14 (BioGRID) [PMID 33961781]; RPL19 (BioGRID) [PMID 33961781]; RPL23A (BioGRID) [PMID 33961781]; RPL3 (BioGRID) [PMID 33961781]; RPL31 (BioGRID) [PMID 33961781]; RPL36AL (BioGRID) [PMID 33961781]; RPL37 (BioGRID) [PMID 33961781]; RPL7A (BioGRID) [PMID 33961781]; RPS10 (BioGRID) [PMID 33961781]; RPS19 (BioGRID) [PMID 33961781]; RPS2 (BioGRID) [PMID 33961781]; RPS3 (BioGRID) [PMID 33961781]; RPS6 (BioGRID) [PMID 33961781]; RPS8 (BioGRID) [PMID 33961781]; RPSA2 (BioGRID) [PMID 33961781]; RSF1 (BioGRID) [PMID 35831314]; SENP3 (BioGRID) [PMID 33961781]; SET (BioGRID) [PMID 33961781]; SHCBP1 (BioGRID) [PMID 35831314]; SMARCA5 (BioGRID) [PMID 35831314]; SRPK2 (BioGRID) [PMID 26167880]; SRRT (BioGRID) [PMID 35831314].
ZFP91 interacts with SRSF1 (BioGRID) [PMID 33961781]; SSRP1 (BioGRID) [PMID 35831314]; STAU1 (BioGRID) [PMID 36232890]; SUPT16H (BioGRID) [PMID 35831314]; TIPARP (BioGRID) [PMID 35439318]; TNFRSF13B (IntAct/BioGRID) [PMID 28514442, 33961781]; TP53 (BioGRID) [PMID 32807901]; TP53BP2 (BioGRID) [PMID 32296183]; TRIM67 (BioGRID) [PMID 36215168]; TSPYL2 (BioGRID) [PMID 32296183, 36090681]; TSPYL5 (IntAct/BioGRID) [PMID 24981860]; UBE2O (BioGRID) [PMID 34921745]; USP5 (BioGRID) [PMID 22939629]; UTP20 (BioGRID) [PMID 22939629]; VIRMA (BioGRID) [PMID 35831314]; YBX2 (BioGRID) [PMID 33961781]; ZBTB2 (BioGRID) [PMID 33301849]; ZC3H13 (BioGRID) [PMID 35831314]; ZFP41 (BioGRID) [PMID 32296183]; ZNF330 (BioGRID) [PMID 34079125]; ZNF526 (BioGRID) [PMID 32296183]; ZNF653 (BioGRID) [PMID 33961781].
ZFP91 is in a complex with BMI1 (CORUM) [PMID 15009096]; CBX3 (CORUM) [PMID 15009096]; CBX8 (CORUM) [PMID 15009096]; CENPA (CORUM) [PMID 15009096]; CENPB (CORUM) [PMID 15009096]; CENPC (CORUM) [PMID 15009096]; CENPH (CORUM) [PMID 15009096]; CENPI (CORUM) [PMID 15009096]; CENPK (CORUM) [PMID 15009096]; CENPL (CORUM) [PMID 15009096]; CENPM (CORUM) [PMID 15009096]; CENPO (CORUM) [PMID 15009096]; CENPU (CORUM) [PMID 15009096]; COBLL1 (CORUM) [PMID 15009096]; CUL4A (CORUM) [PMID 15009096]; DDB1 (CORUM) [PMID 15009096]; DHX38 (CORUM) [PMID 15009096]; FBL (CORUM) [PMID 15009096]; HSPA5 (CORUM) [PMID 15009096]; HSPA8 (CORUM) [PMID 15009096]; KIF23 (CORUM) [PMID 15009096]; NUP93 (CORUM) [PMID 15009096]; PLPPR3 (CORUM) [PMID 15009096]; RACGAP1 (CORUM) [PMID 15009096]; RING1 (CORUM) [PMID 15009096].
ZFP91 is in a complex with RNF2 (CORUM) [PMID 15009096]; RSF1 (CORUM) [PMID 15009096]; SHCBP1 (CORUM) [PMID 15009096]; SMARCA5 (CORUM) [PMID 15009096]; SRRT (CORUM) [PMID 15009096]; SSRP1 (CORUM) [PMID 15009096]; SUPT16H (CORUM) [PMID 15009096]; VIRMA (CORUM) [PMID 15009096]; WDR11 (CORUM) [PMID 15009096]; WTAP (CORUM) [PMID 15009096]; ZC3H13 (CORUM) [PMID 15009096].